# ACAGCUG

Organism: Gallus gallus
Source: miEAA, miRBase Seed family mature

microRNAs (1):
- gga-miR-1781-5p
